Organism: Homo sapiens
Source: Harmonizome dataset GO Biological Process Annotations 2015
Set type: biological process

Genes (950):
RRAGC, PDE1B, GNG5, PKD1L1, LPIN1, CPEB3, PDCD7, IRS1, SOCS2, TREM2, CNGA3, MBP, MAPK7, TACR1, MB, CRY1, PPARGC1A, OXCT1, TMED10, STMN2, AGXT, DSG2, AQP8, HCK, UTS2,
PLA2G5, P2RX4, PPARA, BCL2, DGKQ, COL16A1, PAX2, P2RY11, RRAGB, THBS1, CTSB, LAMTOR5, GNAI1, SOX30, CITED1, MYOD1, DSG1, MGST2, AKR1C4, MMP14, TBC1D4, PPARGC1B, CRHR1, NCF2, APOA1,
WNT7A, NEFL, KLF11, RYR3, RAB8A, TRIM24, KRAS, OTC, COL4A1, PDE4D, PFKFB1, SST, TNF, SLIT2, TRPV1, PTPRN, EPO, IL4R, LMO2, C2CD5, RUVBL2, MDK, NFKBIA, ANXA1, GLP2R,
LRP5, ADCY1, HRH1, CEBPB, BDNF, RAD51, NTRK1, SELENOS, LRP6, GATA4, DHCR24, AVPR1B, JUN, ADCY5, MAX, JUP, KCNK1, AQP2, CTSS, HADHA, CNR1, UMODL1, CDKN1B, NR4A2, SERPINB9,
PTH, ADCY4, ZNF703, AQP9, MMP15, TSPO, RAPGEF3, UGT1A9, ACVR1, RETN, PDGFRB, S100B, CYP17A1, SOX9, ADRA1B, HCRTR1, GNG7, DBH, ITPR2, PRKACA, GIP, CCL5, GNG13, CYP11B2, MAP2K1,
CCDC62, NR1H4, LAMTOR3, STEAP2, UGT8, IL22, SIRT1, MSX2, ELK1, GSTM3, GSTM2, SLC26A3, HYAL2, SLC7A11, WNT4, GNRHR, OGG1, WNT2, DDC, RELA, TFAP4, YES1, PER1, TRH, BLM,
PEA15, OXT, PTCH1, TGFB1, USF1, UCP2, TGFB2, RNLS, TMEM100, ADSS2, PAX6, CREM, DIAPH1, AACS, PRKCG, AKR1C1, DCC, CDO1, DENND4C, KLF4, UROS, MGMT, STC2, HCN2, GSN,
NLRP1, NR2F2, WNT8B, NPFFR1, GATA3, SORT1, FKBP1A, ADRA2A, LCN8, RUNX2, MC4R, APRT, IL10, HAS2, SERPINA1, CPEB1, AGTR2, DHFR, CPS1, ADRA1A, WWOX, NRF1, MTHFR, NR4A1, ATP4B,
UGT1A4, SSTR1, UCN2, TFF1, EHD1, PLAT, STAT5B, ADCYAP1, PRKAR1A, HTR5A, SRD5A2, NR1H3, GSS, FGR, NTRK3, UBE2B, GNG8, LAMTOR4, PAX8, ADCY9, PAK1, RAB31, RRAGD, SREBF1, MYO5A,
KLF15, DNMT1, SLC2A4, ALDH3A1, NGF, GRIK4, KAT2B, DEFB1, KIT, KIDINS220, NEURL1, GATA1, GGH, GATA5, CFL1, PRKACG, APEX1, OGT, AKAP6, SLC8A1, CPEB2, SFRP1, KLF5, PLA2G1B, GCNT1,
CCR7, EGR4, TXNIP, TGFBR3, CRHR2, ACSL6, SSTR3, CCKAR, CALCA, IL6, PDGFD, COL4A2, IRF5, SLC34A2, STAT1, QDPR, ACADS, ZPR1, URI1, HTR3A, LRRK2, SLC25A33, SREBF2, SNCG, CA2,
ACVR1C, HYAL1, SH3BP4, CREB1, CHEK1, CTSV, CTNNB1, MICALL1, RAP1B, TH, RYR2, MSX1, SPIDR, EGR1, GPD1, APOA2, PTGDR, INPPL1, OPRM1, CYC1, CALR, MMP2, DRD5, ABCG1, PKLR,
RUNX1, PRKCI, CRH, ME1, RNF14, FAS, SERPINA7, TGFBR2, GAREM1, UGT2B11, CALCR, GNG10, DNMT3B, KYNU, BAD, CITED2, GFPT1, EPM2AIP1, SLC25A36, UQCRC1, HDAC5, PDGFC, TRIM25, GBA1, SMYD3,
FER, CYBA, TAC1, ETS1, WNT10A, BGLAP, MAPK14, RBBP5, FABP3, SELL, RGS9, NSMF, CAD, FHL2, STAR, CYP27B1, SLC6A1, TACR3, CYP11A1, ADCYAP1R1, NPPA, PIK3R1, TSHB, GABRA1, SERPINF1,
SOCS1, ITGA3, EIF2B5, PLCG1, PTPRU, WT1, SMAD5, SESN2, DAG1, BID, PPARG, GLP1R, CDKN1A, NR1D1, KLF3, GCG, AANAT, SCGB1A1, ARG1, NPFF, XBP1, GPR83, CPEB4, RAP1A, ACOD1,
CNR2, MMS19, ROBO2, LIMS1, TRIM16, BECN1, GNG2, SDC2, CASQ2, CLDN4, HCN3, ACR, HSD11B2, BIRC2, ITGB1, HOXB13, GNRH1, HCRTR2, DAB2, MUS81, ATP1A2, SORBS1, MAS1, TIMP3, POR,
ICAM1, TIMP4, PPP5C, EGR2, CASP8, GAL, BRCA1, ISL1, COL2A1, ACSBG1, GJA1, ADA, PHOX2B, IQGAP1, CACNA1H, CIB1, MGST1, ABCA2, MGARP, RAPGEF2, JAG1, DLL4, GRIN2A, UCN, SLC26A6,
ABAT, EGR3, YY1, ITGA2, NKX2-1, PAQR7, PANX1, RAPGEF1, HDAC9, PRKCE, EIF2B2, GLI3, GNB3, GATA6, FBN1, ZNF366, ALPL, TUB, SIRT2, ITGB1BP1, CCL2, LEP, PRKAA1, SPHK1, ADCY3,
LHX1, XCL1, NCOA3, STK16, MAGI2, CARD9, TPR, BAG4, PDXP, OXTR, OGA, BHMT, CHRNB2, JUND, DMTN, CEBPA, KCNQ1, MTOR, EREG, PDGFB, AVPR1A, KLF10, SRF, EGFR, GJB2,
TIMP2, GPX4, IL1B, BCL2L1, BCKDHB, AIF1, TXN2, UGT1A3, SSTR5, MAPK9, WNT7B, UGT3A2, CD24, MEF2C, IHH, ANG, DRD1, IRAK1, DUSP1, NKX3-1, ANKRD1, LAMTOR2, EDNRA, GHRHR, ZEB1,
INPP5K, RAB8B, KLF2, COL6A1, ADIPOQ, PARP1, HAS1, RAB12, RPTOR, SCX, DHODH, CASP1, ADAM9, REST, TK1, TFF3, ASH2L, SSTR4, UGT1A8, UCN3, AKR1C2, HDAC2, HEY1, TYMS, ADAMTS7,
PTGFR, SLIT3, PTGDS, PAQR8, ADCY6, SRR, ADCY2, GHSR, CCL21, UBE2L3, PRKAR1B, MCM7, FOXA1, RERG, CXCL12, SIGLEC15, CCNA2, IGFBP7, BMP6, SOD1, TNFSF4, ADAM17, BRAF, CITED4, HTR6,
ATP2B4, CCN2, SFRP4, DHH, REN, ALDH1A2, FLT3, NOX4, RAB10, AKR1C3, CAPN10, ARNT2, UGT1A1, ENPP1, CD44, TNFRSF11B, NNMT, TGFBR1, FGF10, CA9, HCAR1, HMGCS1, PDE3A, SMAD6, ATP6V0E1,
CER1, RARA, PPP2R2A, HNMT, CAV1, INSIG2, PELP1, NPC1, IGF2, EEF1A1, FECH, EIF2B1, CXCL8, TRIB3, STXBP3, ACVRL1, SMPD1, DSTYK, AGL, VAMP2, GABRB2, SNAI2, GCGR, GABRG2, MDM2,
MTAP, SOX5, ABCC4, LOX, ASCL1, SMAD4, TMBIM6, IL13, TRDMT1, EP300, C5AR1, AK2, CPN1, MSTN, VIL1, PRKN, DLX5, RIPK2, NKX2-2, TNFRSF1A, UGT2B4, ACAP2, UCP3, GCK, BLK,
MAPK3, COL1A1, GCLC, ARHGEF2, TLR2, TGFB3, TBX1, SIN3A, SESN3, SFTPC, FBH1, P2RX3, ASNS, GH1, ENG, AVPR2, APOA5, THBD, PGF, UGT2B17, SLC9A1, SSTR2, NCOA6, MYOG, NDUFS4,
AGRP, RHOQ, CCND1, IRAK3, TPH2, SLC1A2, APOB, HHEX, LYN, GPLD1, LONP1, TRPC3, UGT1A5, MMP3, APOC3, AKT1, NR3C1, ABL1, SETX, PDE4B, VCAM1, GNG12, CDH1, IGFBP2, STAT3,
RAB13, WNT1, KLF9, RBP4, SLC22A8, PIK3C3, DAB2IP, LCK, CA4, SIK2, GALP, NTRK2, WDTC1, NPFFR2, ACTA1, ASS1, INHBA, CTNNA1, PTK2B, CYP1A2, RPS6KB1, H2AZ1, ARSA, MAOB, GPER1,
NOG, GNB1, HOMER1, FOSL1, GHR, BMP2, SSH1, AQP1, WNT10B, CCNG1, RRAGA, ATP1A3, SNCA, TRIM63, SLC27A1, SMAD7, ESR1, IRS2, AVP, GNG4, SOX6, MED1, PCK2, UPRT, GPX1,
GNG11, UGT1A7, PDGFA, SLC38A9, RAMP3, PLN, QRFPR, TNFAIP3, P2RX2, ABCA1, EIF2B4, PRLH, WNT5A, INSR, ADM, GABRB3, DRD4, TEK, HTR1B, FOXO1, KCNJ10, BMP7, TNMD, COL1A2, PRKAR2B,
HCN1, ATP1A1, PIK3R2, CRIPAK, CX3CR1, CRIPTO, UGT1A10, PRKDC, CTSH, CYP2E1, YWHAG, PDCD5, PSPH, PDE3B, CAMP, WFDC1, SLX4, CHUK, F7, KMT2D, NCOA1, PIAS3, ACAT1, GAS2L1, EME1,
GNAL, EN1, NOTCH1, ALDOC, PDE2A, PLOD3, TIMP1, NKX6-1, COL5A2, TNC, UBR1, SLC5A5, PPP1R9B, SLC34A1, AKAP9, IGFBP5, CDK4, SMAD1, SRC, DPYSL2, SLC8A3, CASP9, CARM1, PRKACB, HLCS,
HMGB2, GPIHBP1, CDK1, UGT2A3, STK11, P2RX1, UGT2B28, HCN4, GHRL, ADCY7, GABRB1, PITX2, FBXO32, NR4A3, TSC1, RAMP2, APLP1, SPARC, UGT3A1, STC1, RAB35, UBD, GPR22, CACYBP, FGB,
APOBEC1, GNAO1, DNMT3A, CD38, BCHE, BCAS3, PCSK9, EDN1, PDX1, GNB2, APAF1, EPB41L5, SPP1, GPRC6A, BTG2, PTGS2, EIF2B3, UBR2, DRD2, PTGER2, AREG, HEYL, KAT5, GPR173, OCSTAMP,
MAPK15, CYP11B1, GNG3, PID1, VGF, WBP2, NFKB1, PPAT, CTSL, SDC1, GNAT3, BSG, UGT2B15, STRN3, AQP4, HMOX1, NCOA4, PPP1R1B, SLC6A3, NCOA2, FOXC2, PSMB2, SCAP, LAMTOR1, CSK,
IL1RN, NQO1, UQCRFS1, AARS1, CLEC3B, P2RX7, HPN, RYR1, ABCC2, ACVR2A, ARSB, GRIN1, HSP90B1, CCL19, TNFSF10, UGT2B10, MTUS1, PKD2, HPRT1, SLC22A6, UGT1A6, PDGFRA, UGT2B7, KCNE1, IPO5,
PPP3CA, DUOX1, DUOX2, BDH1, MMP19, PRKAR2A, SNRPN, LHCGR, ADCY8, FYN, CHRNA4, FOS, CFTR, IDH1, FFAR4, CRHBP, SLC18A2, JUNB, MSI1, PAX4, GNB4, AKT2, AOC1, FOSB, GSK3A,
KRT19, CAPN2, DTYMK, APOE, SOST, PDPK1, GATM, HADH, DRD3, CRYAB, TAT, INHBB, KCNJ11, GDF2, PCK1, GOT1, COL3A1, TP73, KLF1, ADAMTS12, MAPK1, PTEN, FOSL2, NOD2, SLC6A4

Set: response to endogenous stimulus
Any process that results in a change in state or activity of a cell or an organism (in terms of movement, secretion, enzyme production, gene expression, etc.) as a result of a stimulus arising within the organism. (Gene Ontology, GO_0009719)
Link: http://amigo.geneontology.org/amigo/term/GO:0009719
